Relations of Homo sapiens UBR7 in curated interaction databases, through Pathway Commons

UBR7 interacts with A2M (BioGRID) [PMID 29511261]; ACKR3 (IntAct/BioGRID) [PMID 26496610]; ADRM1 (BioGRID) [PMID 35831314]; AHCY (BioGRID) [PMID 35831314]; ALDH1B1 (BioGRID) [PMID 22863883]; AP1G2 (BioGRID) [PMID 35831314]; C9orf78 (BioGRID) [PMID 22863883]; CAPZB (BioGRID) [PMID 35831314]; CELA3B (BioGRID) [PMID 33961781]; CNDP2 (BioGRID) [PMID 35831314]; COLGALT1 (BioGRID) [PMID 35831314]; DAG1 (IntAct) [PMID 30914516]; DDB2 (BioGRID) [PMID 35831314]; DLAT (BioGRID) [PMID 29511261]; DPPA4 (BioGRID) [PMID 29511261]; DYNLL1 (BioGRID) [PMID 29511261]; EGLN3 (BioGRID) [PMID 26972000]; EIF3J (BioGRID) [PMID 29511261]; EIF4B (BioGRID) [PMID 35831314]; FH (BioGRID) [PMID 22863883]; FKBP9 (BioGRID) [PMID 22863883]; GNG10 (BioGRID) [PMID 33961781]; GOLGA4 (IntAct/BioGRID) [PMID 26186194, 28514442]; H2AC4 (BioGRID) [PMID 30923315]; H2AC8 (BioGRID) [PMID 30923315].
UBR7 interacts with H2BC3 (BioGRID) [PMID 30923315, 34739193]; H3-3A (BioGRID) [PMID 33961781, 34786730, 36089195]; H3-3B (BioGRID) [PMID 33961781, 34786730, 36089195]; H3C1 (IntAct/BioGRID) [PMID 19410544, 25281560, 26527279, 28514442, 29568061, 30923315 and 4 more]; H3C10 (IntAct/BioGRID) [PMID 19410544, 25281560, 26527279, 28514442, 29568061, 30923315 and 4 more]; H3C11 (IntAct/BioGRID) [PMID 19410544, 25281560, 26527279, 28514442, 29568061, 30923315 and 4 more]; H3C12 (IntAct/BioGRID) [PMID 19410544, 25281560, 26527279, 28514442, 29568061, 30923315 and 4 more]; H3C13 (BioGRID) [PMID 29104064]; H3C14 (BioGRID) [PMID 29104064]; H3C15 (BioGRID) [PMID 29104064]; H3C2 (IntAct/BioGRID) [PMID 19410544, 25281560, 26527279, 28514442, 29568061, 30923315 and 4 more]; H3C3 (IntAct/BioGRID) [PMID 19410544, 25281560, 26527279, 28514442, 29568061, 30923315 and 4 more]; H3C4 (IntAct/BioGRID) [PMID 19410544, 25281560, 26527279, 28514442, 29568061, 30923315 and 4 more]; H3C6 (IntAct/BioGRID) [PMID 19410544, 25281560, 26527279, 28514442, 29568061, 30923315 and 4 more]; H3C7 (IntAct/BioGRID) [PMID 19410544, 25281560, 26527279, 28514442, 29568061, 30923315 and 4 more]; H3C8 (IntAct/BioGRID) [PMID 19410544, 25281560, 26527279, 28514442, 29568061, 30923315 and 4 more]; H4C1 (BioGRID) [PMID 30923315, 34786730]; H4C11 (BioGRID) [PMID 30923315, 34786730]; H4C12 (BioGRID) [PMID 30923315, 34786730]; H4C13 (BioGRID) [PMID 30923315, 34786730]; H4C14 (BioGRID) [PMID 30923315, 34786730]; H4C15 (BioGRID) [PMID 30923315, 34786730]; H4C16 (BioGRID) [PMID 30923315, 34786730]; H4C2 (BioGRID) [PMID 30923315, 34786730]; H4C3 (BioGRID) [PMID 30923315, 34786730].
UBR7 interacts with H4C4 (BioGRID) [PMID 30923315, 34786730]; H4C5 (BioGRID) [PMID 30923315, 34786730]; H4C6 (BioGRID) [PMID 30923315, 34786730]; H4C8 (BioGRID) [PMID 30923315, 34786730]; H4C9 (BioGRID) [PMID 30923315, 34786730]; HDGF (BioGRID) [PMID 22863883]; HEXA (BioGRID) [PMID 22863883]; HEXB (BioGRID) [PMID 22863883]; HSPA5 (BioGRID) [PMID 35831314]; ITGB3BP (BioGRID) [PMID 25416956]; ITIH2 (BioGRID) [PMID 29511261]; L1TD1 (BioGRID) [PMID 29511261]; LCOR (BioGRID) [PMID 33961781]; LDHD (IntAct/BioGRID) [PMID 26496610]; LIMD1 (BioGRID) [PMID 22863883]; MRGBP (IntAct/BioGRID) [PMID 28514442]; NAA15 (BioGRID) [PMID 35831314]; NASP (BioGRID) [PMID 34786730]; NELFA (BioGRID) [PMID 29511261]; NUBP2 (BioGRID) [PMID 22863883]; NUP43 (BioGRID) [PMID 29511261]; OGFOD1 (BioGRID) [PMID 22863883]; OGT (BioGRID) [PMID 32994395]; PCM1 (BioGRID) [PMID 29511261]; PDCD10 (BioGRID) [PMID 22863883].
UBR7 interacts with PDHA1 (BioGRID) [PMID 29511261]; PDHB (BioGRID) [PMID 29511261]; PDIA6 (BioGRID) [PMID 26344197]; PDK3 (IntAct/BioGRID) [PMID 26496610]; PLCG1 (BioGRID) [PMID 22863883]; PLEKHA4 (BioGRID) [PMID 31091453]; PRMT6 (BioGRID) [PMID 22863883]; PSMB5 (BioGRID) [PMID 35831314]; PYGB (BioGRID) [PMID 22863883]; RBM4B (BioGRID) [PMID 35831314]; RET (BioGRID) [PMID 29511261]; RPAIN (IntAct/BioGRID) [PMID 26186194, 28514442]; RWDD2B (BioGRID) [PMID 26186194]; SEM1 (IntAct/BioGRID) [PMID 24811749]; SEPTIN2 (BioGRID) [PMID 29511261]; SEPTIN7 (BioGRID) [PMID 29511261]; SLC4A7 (BioGRID) [PMID 29511261]; SLX1A (IntAct/BioGRID) [PMID 28514442]; SLX1B (IntAct/BioGRID) [PMID 28514442]; SPIN2B (IntAct/BioGRID) [PMID 26186194, 28514442, 33961781]; TATDN1 (BioGRID) [PMID 22863883]; THOC1 (BioGRID) [PMID 22939629]; THOC5 (BioGRID) [PMID 22939629]; TMPO (BioGRID) [PMID 29511261]; TRIM67 (BioGRID) [PMID 36215168].
UBR7 interacts with TSNAX (BioGRID) [PMID 35831314]; TXNDC9 (BioGRID) [PMID 22939629]; UBE2E1 (BioGRID) [PMID 30923315, 34739193]; UBE2R2 (BioGRID) [PMID 22863883]; UBE2W (BioGRID) [PMID 33961781]; UBQLN4 (IntAct/BioGRID/HPRD) [PMID 16713569]; VPS33A (BioGRID) [PMID 22939629]; ZSCAN10 (BioGRID) [PMID 29511261].